Neuronal function: other
Caenorhabditis elegans, WormCat

Genes (42):
abts-1, aex-6, calf-1, cdka-1, che-12, che-7, clhm-1, dys-1, egl-10, gtnt-12, gtr-1, hen-1, hlb-1, mec-1, mec-2, mec-5, mec-6, mgl-3, ngn-1, odr-1, odr-10, odr-2, odr-3, odr-7, osm-10,
osm-11, osm-7, pag-3, qui-1, ric-19, ric-3, snf-1, srsx-26, srsx-35, tpa-1, trp-4, unc-1, unc-101, unc-24, unc-41, unc-53, unc-82
